Organism: Aspergillus nidulans FGSC A4
Source: Gene Ontology annotations
Aspect: biological process
Evidence codes: IEA electronic annotation

Genes annotated directly (1):
- ANIA_05356 (carnitine:acyl carnitine antiporter): involved in, IEA

GO term: O-acyl-L-carnitine transmembrane transport
The process in which O-acyl-L-carnitine is transported across a membrane.
Identifier: GO:1902616
Synonyms: O-acylcarnitine transmembrane transport
Parent terms: is a quaternary ammonium group transport; is a transmembrane transport
